# Parabrachial nucleus, lateral division, ventral lateral part

Organism: Mus musculus
Source: Enrichr library Allen Brain Atlas
Set type: genes expressed above or below the brain average in a brain structure
Resource: http://www.brain-map.org/

Up-regulated or higher (301):
Grp Abt1 Adamts2 Adora3 Aida Aktip Alkbh6 Amigo3 Ap1m2 Apln Apoh Areg Arhgap36 Arl10 Arl4c Asb4 Atp2a3 Atp6v1g3 Atp9a Batf Baz2b Begain Bnc2 Brca1 C14ORF105
C19ORF45 C1ORF112 C3ORF14 C5ORF15 C5ORF63 Calcb Cask Casq2 Cbll1 Cbln1 Cdx4 Cep290 Cep295nl Cfap184 Chd6 Chst8 Cited1 CLCA4 Clcn6 Cldn17 Clpb Col18a1 Coxfa4l2 Cpne1 Cpvl
Cpxm1 Crebl2 Crygb Crygn Cspg4 Cxxc4 Cygb Cyp20a1 Dcaf15 Ddx51 Dgkk Dhtkd1 Diaph1 Dnajc12 Dnase1 Dnttip1 Dock11 Dock6 Drd5 Dtwd2 Dusp22 DYNLT1 En1 En2 Enpp4
Entpd1 Ephb1 Errfi1 Esr1 Exph5 Fabp2 Fam107a Fbxo24 Fchsd1 Fchsd2 Fen1 Fignl1 Gabrq Galnt5 Gdf3 Gdpd2 Gdpd3 Gfi1 Ghrl Gja5 Gjd4 Glra3 Gmpr Gnai2 Gng13
Gpc5 Gpld1 Gpr39 Gpr68 Gpsm1 Grid2 Hbegf Hdac7 Heatr5a Hibch Higd1a Hjv Hmcn1 Hmgxb4 Icmt Igsf10 Il12a Il1rl1 Iqcb1 Irx3 Irx4 Itga9 Jag2 Kcnip4 Kcnk5
Klhl1 Klk10 Krt26 Krt40 Laptm5 Lhfpl1 Lilrb4a LOC100507656 Lpcat2 Lrat Lrrc24 Ltbp1 Mab21l1 Magee2 Maoa Mapkbp1 Max Mcoln3 Mecp2 Mgat4c Mms22l Mocs3 Mogs Mrap2 Msto1
Myl9 Myorg N4bp2 Naxe Ncam1 Ndufb4 Neurod1 Neurod4 Nfatc2 Nfe2l3 Ngfr Nod1 Nop14 Nsd2 Nsun3 Nsun4 Nup210l Nxph4 Oas2 Ogg1 Oprm1 Or5ar1 P2ry13 Pard3b Pbx3
Pcdhb3 Pcp2 Pcsk1 Pdzk1 Pfkfb2 Phtf1 Pkmyt1 Pld5 Plpp4 Pnck Polg2 Ppl Prdx1 Prkaa1 Prkg1 Prop1 Prr5l Psip1 Ptov1 Pth Pygl Rab9b Rac3 Ranbp6 Rbm4
Rbms3 Recql Rere Rerg Rgs17 Rimklb Ripor3 Rpgrip1l Rps18 Rps20 RPS4Y1 Rundc3b Rwdd2a S100a1 S100a13 S100a14 Sall2 Sarnp Sat1 Scamp1 Scgb3a1 Scrg1 Scrib Scrn2 Sdf2
Sem1 Sh3tc1 Sh3tc2 Shroom4 Six6 Slc22a4 Slc2a10 Slc5a2 Slc7a6 Slc9a3 Slc9a6 Smad2 Smarcal1 Snrpd1 Socs5 Sox5 Spag11b Sparc Spats1 Spats2l St8sia2 Stag2 Stbd1 Stk17b Me1
Tcf7l1 Tecta Tgif1 Timp4 Tjp2 Tmem132c Tmem150b Tmem86b Tmx1 Tmx3 Tnni3 Top1mt Trex2 Trhr Trim14 Trim36 Trpc3 Tsks Tspo2 Tube1 Tyrp1 Ube2u Ube3d Upk2 Upp2
Usp6nl Vat1 Vezf1 Vma12 Vsx1 Vtn Wdr41 Wdr54 Wdr59 Wtap Xkr6 Zcchc2 Zcchc4 Zdhhc1 Zfp219 Zfp30 Zfp526 Zfp92 Zfp93 Zik1 Zmat1 Zmym1 ZNF449 ZNF483 ZNF773
Zp2

Down-regulated or lower (300):
Abl2, Acot8, Acvr1c, Adamts20, Adra2b, Aknad1, Alg9, Angel2, Ankrd28, Ano2, Anxa13, Ap3b1, Apcs, Arhgap30, Asb1, Asb15, Rad54l, Azin1, Bach2, Bcl2l2, Bhmt, Bnip2, Bspry, Btk, C10ORF11,
C10ORF62, C10ORF82, C11ORF94, C12ORF10, C12ORF60, C14ORF39, C19ORF25, C1d, C1ORF85, C1QTNF9B, C20ORF141, C3ORF52, Carm1, Casp8ap2, Ccdc182, Ccdc78, Ccnb2, Ccnj, Cd320, Cd46, Cd79b, Cd80, Cd86, Cdc14b, Cdc42ep2,
Cdc42ep5, Cenpo, Cep70, Cfb, Ciao3, Cib3, Cimap1c, Cinp, Clcc1, Cldn19, Cldn6, Clec4g, Cnga1, COMMD3-BMI1, Coq8b, Crabp2, Crebzf, Crip1, Ctss, Cxcl17, Cxcl5, CYP3A5, Cyth2, Dcp1b, Dennd10,
Dhfr, Dmbt1, Dpm3, Dytn, Eddm3b, Efcab7, Eif2s1, Eif4enif1, Emcn, Entpd5, Epsti1, Epo, Ercc8, Fam53a, Fancb, Farp2, Fars2, Fjx1, Foxg1, Fxyd1, Fzd2, G6pc1, Galc, Gas2l1, Gask1a,
Gemin5, Glipr2, Gp6, Gpatch8, Gpr4, Gpr55, Gprasp3, Gpx8, Gtf3c5, Hao2, Hgfac, Hpx, Hrh4, Hyal1, Ifi35, Ifit1bl2, Il12rb1, Il13ra1, Il34, Il4, Itgam, Itih1, Kcnh6, Kcnk7, Kcp,
Klhl34, Klrg1, Kprp, Krt84, Lair1, Lama4, Limk1, Lpar5, Lyplal1, Magt1, Map3k10, Mapk1ip1l, Mbl2, Mcm2, Med7, Mettl22, Mfap2, Mia2, Mid1, Mkrn1, Mlana, Mos, Morn3, Mpg, Mrps23,
Mtfr1, Mtmr10, Mtrf1l, Musk, Mycbpap, Myl6b, Mypn, Nck2, Ndc80, Nectin2, Nek8, Nemp1, Nkain2, Nnmt, Nop16, Npm3, Nrarp, Nsun6, Nudt6, Nxph2, OR1L6, Or2t6, OR2T8, OR4C45, Or4m1,
Or56a3, Or6a2, Or8d4, Pag1, Parp9, Pcgf1, Peli1, Phf7, Pigw, Pik3c2a, Pik3r4, Pkd1l2, Pkp4, Pla1a, Plac1, Plek2, Plpp2, Pnliprp1, Poglut2, Pou4f3, Ppef2, Ppih, Ppp1ca, Prdm9, Prox1,
Prps1l1, Prpsap1, Prr9, Prss41, Ptgs2, Qprt, Rad51ap1, Ramp2, Rassf7, Rcc1l, Rd3, Rfc4, Rfx3, Rfxank, Rgs9bp, Riok1, Rlbp1, Rnf186, Rnf2, Ros1, Rspo2, Sds, Scn7a, Sec63, Sectm1b,
Senp1, Serinc4, Serp1, Sfxn2, Shmt1, Slc11a1, Slc16a3, Gda, Slc25a32, Slc25a44, Slc26a2, Slc2a9, Slc44a4, Slc5a8, SLCO6A1, Smtnl2, Smyd1, Snrpd2, Socs6, Spaca1, Spag16, Srpx, Srpx2, Sspn, Stoml3,
Stxbp2, Sult1c2, Surf6, Svbp, Taf7l, Tapbpl, Tas2r146-ps1, Tbc1d2b, Tbck, Tent5b, Tfap2d, Tgm6, Timm22, Tiparp, Tlr9, TMEM110-MUSTN1, Tmem160, Tmem183a, Tmem209, Tmem79, Tmprss11d, Tnfaip8l1, Tnfsf8, Tnn, Tpd52l1,
Tpp2, Tram2, Trib3, Trip13, Tsga13, Ttl, Unc5d, Uqcrq, Vangl1, Vkorc1, Vma22, Vps11, Vps16, Vps54, Vwa3a, Wdr74, Wdr86, Wdsub1, Xrcc2, Zfp263, Zfp3, ZNF416, ZNF616, ZNF7, Zpld1
